Organism: Caenorhabditis elegans
Source: WormBase phenotype annotations

Genes whose perturbation gives this phenotype (4):
- dpy-21 (Lysine-specific demethylase 9): (allele) WBPaper00001011
- dpy-26 (Condensin complex subunit dpy-26): (allele) WBPaper00001011
- dpy-27 (Chromosome condensation protein dpy-27): (allele) WBPaper00001011
- dpy-28 (Condensin complex subunit 1): (allele) WBPaper00001011

Phenotype: X linked gene expression enhanced
Levels of transcripts associated with genes on the X chromosome are increased compared to control.
Identifier: WBPhenotype:0001581
Parent terms: is a dosage compensation variant
